Organism: Xenopus tropicalis
Source: Gene Ontology annotations
Aspect: biological process
Evidence codes: IBA biological aspect of ancestor

Genes annotated directly (1):
- eomes (eomesodermin): involved in, IBA

GO term: CD8-positive, alpha-beta T cell differentiation involved in immune response
The process in which an antigenically naive CD8-positive, alpha-beta T cell acquires the specialized features of an effector, regulatory, or memory T cell as part of an immune response. Effector T cells include cells which provide T cell help or exhibit cytotoxicity towards other cells.
Identifier: GO:0002302
Parent terms: is a alpha-beta T cell activation involved in immune response; is a T cell differentiation involved in immune response; is a CD8-positive, alpha-beta T cell differentiation
